Disease: enlarged vestibular aqueduct
Species: Rattus norvegicus
Database: Alliance of Genome Resources disease annotations
Description: A vestibular disease that is characterized by progressive hearing loss resulting from congenital enlargement of the vestibular aqueducts.
Identifier: DOID:0050332
Synonyms: EVA; large vestibular aqueduct
Parent terms: is a vestibular disease
Child terms with annotated genes: autosomal recessive nonsyndromic deafness 4 (3)
Evidence codes: IEA electronic annotation

Associated genes (1):
- Atp6v1b1 (ATPase H+ transporting V1 subunit B1): implicated via orthology, IEA based on Atp6v1b1 (Mmu)

Further genes annotated to more specific terms (3):
Foxi1, Kcnj10, Slc26a4
